Organism: Homo sapiens
Source: Harmonizome dataset GO Cellular Component Annotations
Set type: cellular component
Association: gene-cellular component associations from curated gene annotations
Measurement: association by literature curation

Genes (21):
- ACTL6A (actin like 6A)
- ACTR5 (actin related protein 5)
- ACTR8 (actin related protein 8)
- ANP32E (acidic nuclear phosphoprotein 32 family member E)
- BRD8 (bromodomain containing 8)
- EP400 (E1A binding protein p400)
- ING3 (inhibitor of growth family member 3)
- INO80 (INO80 complex ATPase subunit)
- INO80B (INO80 complex subunit B)
- INO80C (INO80 complex subunit C)
- INO80E (INO80 complex subunit E)
- KAT5 (lysine acetyltransferase 5)
- MCRS1 (microspherule protein 1)
- NFRKB (nuclear factor related to kappaB binding protein)
- RUVBL1 (RuvB like AAA ATPase 1)
- RUVBL2 (RuvB like AAA ATPase 2)
- TFPT (TCF3 fusion partner)
- TRRAP (transformation/transcription domain associated protein)
- UCHL5 (ubiquitin C-terminal hydrolase L5)
- YY1 (YY1 transcription factor)
- ZNHIT1 (zinc finger HIT-type containing 1)

Gene list: ino80-type complex
A chromatin remodeling protein complex initially purified from S. cerevisiae and containing more than 10 subunits, including the SWR1-related complexes. INO80 (inositol requiring 80)-type complexes have diverse functions, including promoting transcriptional activation and DNA repair. (Gene Ontology, GO_0097346)
Link: http://amigo.geneontology.org/amigo/term/GO:0097346
